# LMX1B (LIM homeobox transcription factor 1 beta)

Organism: Homo sapiens
Source: TFLink, small-scale evidence

Targets (7):
- TCF3 (transcription factor 3): inferred by curator [TRRUST]; PMID 29087512, 10767331
- COL4A1 (collagen type IV alpha 1 chain): inferred by curator [TRRUST]; PMID 12602071, 29087512
- NLRP2 (NLR family pyrin domain containing 2): inferred by curator [TRRUST]; PMID 29087512, 10767331
- TCF7L1 (transcription factor 7 like 1): inferred by curator [TRRUST]; PMID 29087512, 10767331
- CD2AP (CD2 associated protein): inferred by curator [TRRUST]; PMID 11956244, 29087512
- NPHS2 (NPHS2 stomatin family member, podocin): inferred by curator [TRRUST]; PMID 11956244, 29087512, 11956245
- COL4A4 (collagen type IV alpha 4 chain): inferred by curator [TRRUST]; PMID 11175791, 29087512
